Organism: Homo sapiens
Source: Probes & Drugs

Targets (5):
- FFP: biochemical pActivity 4.3
- HPGD (15-hydroxyprostaglandin dehydrogenase): biochemical pActivity 4.9
- ALDH1A1 (aldehyde dehydrogenase 1 family member A1): biochemical pActivity 4.4
- MAPT (microtubule associated protein tau): biochemical pActivity 6.65
- RORC (RAR related orphan receptor C): biochemical pActivity 5.07

Compound: WAY-301719
